Disease: aortic dissection
Species: Xenopus laevis
Database: Alliance of Genome Resources disease annotations
Description: An aortic disease that is characterized by tearing of the intimal layer of the aorta resulting in separation of the layers of the aortic wall.
Identifier: DOID:0080685
Synonyms: acute aortic dissection; acute aortic dissections; aortic dissections
Parent terms: is a aortic disease
Evidence codes: IEA electronic annotation

Associated genes (6):
- acta1.S (actin, alpha 1, skeletal muscle S homeolog): marker via orthology, IEA based on ACTA1 (Hsa)
- efemp2.L (EGF containing fibulin extracellular matrix protein 2 L homeolog): marker via orthology, IEA based on EFEMP2 (Hsa)
- ephb1.L (EPH receptor B1 L homeolog): marker via orthology, IEA based on EPHB1 (Hsa)
- ephb1.S (EPH receptor B1 S homeolog): marker via orthology, IEA based on EPHB1 (Hsa)
- nono.L (non-POU domain containing, octamer binding L homeolog): marker via orthology, IEA based on NONO (Hsa)
- acta1.L (actin, alpha 1, skeletal muscle L homeolog): marker via orthology, IEA based on ACTA1 (Hsa)
